Organism: Xenopus laevis
Source: Gene Ontology annotations
Aspect: cellular component
Evidence codes: IEA electronic annotation

Genes annotated directly: located in, IEA (17):
hcrt.L, lin28a.L, lin28a.S, myoc.L, myoc.S, plod2.L, plod2.S, plod3.L, rpl18.L, rpl27.L, rpl27.S, rps21.L, rps21.S, rps23.S, stau1.L, stau1.S, syne3.S

Further genes annotated to more specific terms (10):
plod1.S, ccdc47.S, plod1.L, maco1.L, suco.S, ccdc47.L, pi4kb.L, sec61b.L, maco1.S, srpra.L

GO term: rough endoplasmic reticulum
The rough (or granular) endoplasmic reticulum (ER) has ribosomes adhering to the outer surface; the ribosomes are the site of translation of the mRNA for those proteins which are either to be retained within the cisternae (ER-resident proteins), the proteins of the lysosomes, or the proteins destined for export from the cell. Glycoproteins undergo their initial glycosylation within the cisternae.
Identifier: GO:0005791
Synonyms: RER; rough ER
Parent terms: is a endoplasmic reticulum
Child terms with annotated genes: rough endoplasmic reticulum membrane (10)
